Organism: Homo sapiens
Source: Gene Ontology annotations
Aspect: biological process
Evidence codes: IEA electronic annotation; TAS traceable author statement

Genes annotated directly (3):
- GSK3B (glycogen synthase kinase 3 beta): involved in, TAS PMID:24431302
- SHH (sonic hedgehog signaling molecule): involved in, IEA
- WNT3A (Wnt family member 3A): involved in, IEA

GO term: negative regulation of dopaminergic neuron differentiation
Any process that stops, prevents or reduces the frequency, rate or extent of dopaminergic neuron differentiation.
Identifier: GO:1904339
Synonyms: down regulation of dopaminergic neuron differentiation; down-regulation of dopaminergic neuron differentiation; downregulation of dopaminergic neuron differentiation
Parent terms: is a negative regulation of neuron differentiation; is a regulation of dopaminergic neuron differentiation
Regulates: negatively regulates dopaminergic neuron differentiation
